Organism: Drosophila melanogaster
Source: Gene Ontology annotations
Aspect: molecular function
Evidence codes: IDA direct assay

Genes annotated directly (1):
- AGO1 (Argonaute-1): enables, IDA (has input eIF4A; part of miRNA-mediated gene silencing by inhibition of translation) PMID:25280104

GO term: small RNA binding translational repressor activity
A translational repressor activity that binds to a single-stranded small regulatory RNA (either a miRNA or a siRNA) to guide it to its target mRNA.
Identifier: GO:0140764
Parent terms: is a translation repressor activity
